# PPHLN1

Organism: Homo sapiens
Source: miEAA, NPInter precursor

microRNAs (4):
hsa-mir-107, hsa-mir-122, hsa-mir-191, hsa-mir-30c-1
